TUBB1 (Homo sapiens): relations recorded in curated interaction databases

TUBB1 interacts with AAR2 (BioGRID) [PMID 28561026]; AARSD1 (IntAct) [PMID 25036637]; ACAD9 (IntAct/BioGRID) [PMID 28514442, 33961781]; ACAT1 (BioGRID) [PMID 22939629]; ADAMTS12 (BioGRID) [PMID 33961781]; ADAMTS17 (BioGRID) [PMID 33961781]; ADAMTS4 (IntAct/BioGRID) [PMID 28514442, 33961781]; ADARB1 (BioGRID) [PMID 32433965]; ALDH3B1 (BioGRID) [PMID 26186194]; ALPI (IntAct/BioGRID) [PMID 28514442, 33961781]; ANKMY2 (BioGRID) [PMID 33961781]; ASTL (IntAct/BioGRID) [PMID 26186194, 28514442, 33961781]; ATP1B1 (BioGRID) [PMID 33961781]; BRD7 (BioGRID) [PMID 30940648]; BTLA (BioGRID) [PMID 33961781]; CAND1 (IntAct/BioGRID) [PMID 21145461]; CAPS (BioGRID) [PMID 33961781]; CCKBR (BioGRID) [PMID 33961781]; CCL18 (BioGRID) [PMID 33961781]; CCT3 (BioGRID) [PMID 33961781]; CCT6B (BioGRID) [PMID 33961781]; CDC37 (IntAct) [PMID 25036637]; CELA1 (IntAct/BioGRID) [PMID 28514442, 33961781]; CFTR (IntAct/BioGRID) [PMID 26618866]; CHMP4C (BioGRID) [PMID 31586073].
TUBB1 interacts with CLEC4C (BioGRID) [PMID 33961781]; CLEC5A (IntAct/BioGRID) [PMID 26186194, 28514442, 33961781]; CLIP1 (IntAct/DIP) [PMID 17563362]; COPS5 (IntAct/BioGRID) [PMID 21145461]; COPS6 (IntAct/BioGRID) [PMID 21145461]; CRHBP (IntAct/BioGRID) [PMID 26186194, 28514442, 33961781]; CTDSP1 (IntAct/BioGRID) [PMID 26186194, 28514442, 33961781]; CUL1 (IntAct/BioGRID) [PMID 21145461]; CUL2 (IntAct/BioGRID) [PMID 21145461]; CUL3 (IntAct/BioGRID) [PMID 21145461]; CUL4A (IntAct/BioGRID) [PMID 21145461]; CUL4B (IntAct/BioGRID) [PMID 21145461, 28225217]; CUL5 (IntAct/BioGRID) [PMID 21145461]; DEFB135 (BioGRID) [PMID 33961781]; DNAI2 (BioGRID) [PMID 33961781]; DNAJA2 (BioGRID) [PMID 33961781]; DNAJA3 (BioGRID) [PMID 33957083]; DNLZ (IntAct/BioGRID) [PMID 28514442]; DOCK5 (IntAct/BioGRID) [PMID 28514442, 33961781]; DTWD2 (BioGRID) [PMID 33961781]; DYNC1I1 (IntAct) [PMID 16616141]; EBF2 (BioGRID) [PMID 33961781]; EDN3 (BioGRID) [PMID 33961781]; EFNA2 (BioGRID) [PMID 33961781]; EGLN3 (BioGRID) [PMID 26972000].
TUBB1 interacts with ELFN2 (BioGRID) [PMID 33961781]; ENPP7 (IntAct/BioGRID) [PMID 28514442, 33961781]; ESR1 (BioGRID) [PMID 15556606]; FBL (BioGRID) [PMID 14583623]; FBLN2 (BioGRID) [PMID 33961781]; FBXO25 (BioGRID) [PMID 20473970]; GABARAP (IntAct) [PMID 20562859]; GABARAPL1 (IntAct) [PMID 20562859]; GABARAPL2 (IntAct) [PMID 20562859]; GABRG2 (IntAct/BioGRID) [PMID 28514442, 33961781]; GLMP (IntAct/BioGRID) [PMID 28514442, 33961781]; HADHB (BioGRID) [PMID 22939629]; HEXIM1 (BioGRID) [PMID 29845934]; HIF1AN (IntAct) [PMID 29426014]; IGSF21 (BioGRID) [PMID 33961781]; IL12RB1 (BioGRID) [PMID 33961781]; IL17RA (IntAct/BioGRID) [PMID 28514442]; JAK3 (BioGRID) [PMID 25852190]; JUN (IntAct) [PMID 25609649]; KATNA1 (IntAct) [PMID 26929214]; KATNAL1 (IntAct) [PMID 26929214]; KATNAL2 (IntAct) [PMID 26929214]; KATNB1 (IntAct) [PMID 26929214]; KLHL33 (IntAct/BioGRID) [PMID 28514442, 33961781]; KLK15 (BioGRID) [PMID 33961781].
TUBB1 interacts with LARP7 (BioGRID) [PMID 29845934]; LIPG (IntAct/BioGRID) [PMID 28514442, 33961781]; LRRK2 (IntAct) [PMID 24275654]; MAGT1 (BioGRID) [PMID 33961781]; MAP1LC3A (IntAct) [PMID 20562859]; MAP1LC3B (IntAct) [PMID 20562859]; MDM2 (IntAct) [PMID 17373842]; MEPCE (BioGRID) [PMID 29845934]; METTL17 (BioGRID) [PMID 33961781]; MFSD11 (IntAct/BioGRID) [PMID 28514442, 33961781]; MIER1 (BioGRID) [PMID 22939629]; MLF1 (IntAct) [PMID 25036637]; MLF2 (IntAct) [PMID 25036637]; MUC20 (IntAct/BioGRID) [PMID 28514442, 33961781]; MYSM1 (BioGRID) [PMID 17707232]; NAAA (BioGRID) [PMID 33961781]; NEK4 (IntAct/BioGRID) [PMID 27173435]; NFKB1 (IntAct) [PMID 25609649]; NME3 (BioGRID) [PMID 33961781]; NOP56 (BioGRID) [PMID 12777385]; NPAS1 (IntAct/BioGRID) [PMID 28514442, 33961781]; NPHP4 (IntAct/BioGRID) [PMID 27173435]; OLFM2 (IntAct/BioGRID) [PMID 28514442, 33961781]; OTC (IntAct/BioGRID) [PMID 28514442, 33961781]; PARP1 (BioGRID) [PMID 24140708].
TUBB1 interacts with PATJ (IntAct) [PMID 28514442]; PHYHIP (BioGRID) [PMID 33961781]; PLA2G10 (IntAct/BioGRID) [PMID 28514442, 33961781]; PPM1M (BioGRID) [PMID 33961781]; PRG2 (IntAct/BioGRID) [PMID 26186194, 28514442, 33961781]; PRKAB1 (IntAct/BioGRID) [PMID 28514442, 33961781]; PRKN (BioGRID) [PMID 24244333]; PRSS2 (IntAct/BioGRID) [PMID 28514442]; PRSS50 (IntAct/BioGRID) [PMID 26186194, 28514442, 33961781]; PSG1 (IntAct/BioGRID) [PMID 28514442, 33961781]; PSG8 (IntAct/BioGRID) [PMID 28514442, 33961781]; PSMD2 (IntAct) [PMID 25036637]; PTGES3L-AARSD1 (IntAct) [PMID 25036637]; PXK (BioGRID) [PMID 33961781]; RAB1B (BioGRID) [PMID 33961781]; RAPGEF5 (IntAct/BioGRID) [PMID 28514442, 33961781]; RASSF1 (IntAct) [PMID 16810318]; RBM39 (BioGRID) [PMID 28302793]; RECQL4 (BioGRID) [PMID 29229926]; RNF149 (BioGRID) [PMID 33961781]; RPGR (IntAct/BioGRID) [PMID 28514442, 33961781]; SERPINC1 (IntAct/BioGRID) [PMID 26186194, 28514442, 33961781]; SFRP4 (IntAct/BioGRID) [PMID 26186194, 28514442, 33961781]; SIRT6 (IntAct/BioGRID) [PMID 28514442]; SLC6A3 (BioGRID) [PMID 16216085].
TUBB1 interacts with SNCA (BioGRID) [PMID 16216085]; SNW1 (IntAct/BioGRID) [PMID 12840015, 20467437]; SPDL1 (BioGRID) [PMID 30258100]; SSBP1 (BioGRID) [PMID 22939629]; STK4 (IntAct) [PMID 23386615]; TACSTD2 (BioGRID) [PMID 33961781]; TCP1 (BioGRID) [PMID 33961781]; TCP11L1 (BioGRID) [PMID 33961781]; TCTN1 (IntAct/BioGRID) [PMID 28514442, 33961781]; TFCP2 (BioGRID) [PMID 31501420]; TM2D3 (BioGRID) [PMID 33961781]; TOR1AIP2 (IntAct/BioGRID) [PMID 28514442, 33961781]; TSPYL6 (IntAct/BioGRID) [PMID 28514442, 33961781]; TTK (HPRD) [PMID 15304323]; TUBA1B (BioGRID) [PMID 16216085]; TUBB (BioGRID) [PMID 33961781]; TUBB2A (BioGRID) [PMID 33961781]; TUBB2B (IntAct/BioGRID) [PMID 26186194, 28514442, 33961781]; TUBB3 (IntAct/BioGRID) [PMID 28514442, 33961781]; TUBB4B (BioGRID) [PMID 33961781]; TUBG1 (BioGRID) [PMID 23443559]; UGT2B7 (IntAct) [PMID 24366439]; USH1C (IntAct/BioGRID) [PMID 27173435]; WDR77 (BioGRID) [PMID 28977470]; WFIKKN1 (BioGRID) [PMID 33961781].
TUBB1 interacts with WNT7A (IntAct/BioGRID) [PMID 28514442, 33961781]; YAP1 (BioGRID) [PMID 31501420]; YWHAZ (IntAct) [PMID 15161933]; ZMYM2 (BioGRID) [PMID 18806873]; ZNG1B (IntAct/BioGRID) [PMID 26186194, 28514442]; ZUP1 (BioGRID) [PMID 29563501].
TUBB1 is in a complex with ACTA2 (CORUM) [PMID 12777385]; ACTG2 (CORUM) [PMID 12777385]; BRIX1 (CORUM) [PMID 12777385]; C1QBP (CORUM) [PMID 14583623]; DDX21 (CORUM) [PMID 12777385]; DHX9 (CORUM) [PMID 12777385]; EBNA1BP2 (CORUM) [PMID 12777385]; EEF1A1 (CORUM) [PMID 12777385]; EEF2 (CORUM) [PMID 12777385]; FBL (CORUM) [PMID 12777385, 14583623]; GNL3 (CORUM) [PMID 12777385]; H1-10 (CORUM) [PMID 12777385]; H1-3 (CORUM) [PMID 12777385]; H2BC14 (CORUM) [PMID 12777385]; HNRNPA1 (CORUM) [PMID 12777385]; HNRNPM (CORUM) [PMID 12777385]; HNRNPU (CORUM) [PMID 12777385]; IGF2BP1 (CORUM) [PMID 12777385]; ILF2 (CORUM) [PMID 12777385]; ILF3 (CORUM) [PMID 12777385]; LUC7L2 (CORUM) [PMID 12777385]; LYAR (CORUM) [PMID 12777385]; MYBBP1A (CORUM) [PMID 12777385]; NAP1L1 (CORUM) [PMID 12777385]; NCL (CORUM) [PMID 12777385].
TUBB1 is in a complex with NOLC1 (CORUM) [PMID 12777385]; NOP56 (CORUM) [PMID 12777385]; NOP58 (CORUM) [PMID 12777385]; NPM1 (CORUM) [PMID 12777385]; PRMT1 (CORUM) [PMID 14583623]; PRMT5 (CORUM) [PMID 14583623]; PWP1 (CORUM) [PMID 12777385]; RBM28 (CORUM) [PMID 12777385]; RPL10 (CORUM) [PMID 12777385]; RPL10A (CORUM) [PMID 12777385]; RPL11 (CORUM) [PMID 12777385]; RPL12 (CORUM) [PMID 12777385]; RPL13 (CORUM) [PMID 12777385]; RPL13A (CORUM) [PMID 12777385]; RPL14 (CORUM) [PMID 12777385]; RPL15 (CORUM) [PMID 12777385]; RPL17 (CORUM) [PMID 12777385]; RPL18 (CORUM) [PMID 12777385]; RPL18A (CORUM) [PMID 12777385]; RPL19 (CORUM) [PMID 12777385]; RPL21 (CORUM) [PMID 12777385]; RPL22 (CORUM) [PMID 12777385]; RPL23 (CORUM) [PMID 12777385]; RPL23A (CORUM) [PMID 12777385]; RPL24 (CORUM) [PMID 12777385].
TUBB1 is in a complex with RPL26 (CORUM) [PMID 12777385]; RPL27 (CORUM) [PMID 12777385]; RPL27A (CORUM) [PMID 12777385]; RPL28 (CORUM) [PMID 12777385]; RPL29 (CORUM) [PMID 12777385]; RPL3 (CORUM) [PMID 12777385]; RPL30 (CORUM) [PMID 12777385]; RPL31 (CORUM) [PMID 12777385]; RPL32 (CORUM) [PMID 12777385]; RPL35 (CORUM) [PMID 12777385]; RPL35A (CORUM) [PMID 12777385]; RPL36 (CORUM) [PMID 12777385]; RPL36A (CORUM) [PMID 12777385]; RPL37A (CORUM) [PMID 12777385]; RPL39 (CORUM) [PMID 12777385]; RPL4 (CORUM) [PMID 12777385]; RPL5 (CORUM) [PMID 12777385]; RPL6 (CORUM) [PMID 12777385]; RPL7 (CORUM) [PMID 12777385]; RPL7A (CORUM) [PMID 12777385]; RPL8 (CORUM) [PMID 12777385]; RPL9 (CORUM) [PMID 12777385]; RPL9P7 (CORUM) [PMID 12777385]; RPL9P8 (CORUM) [PMID 12777385]; RPLP0 (CORUM) [PMID 12777385].
TUBB1 is in a complex with RPLP1 (CORUM) [PMID 12777385]; RPLP2 (CORUM) [PMID 12777385]; RPS11 (CORUM) [PMID 12777385]; RPS12 (CORUM) [PMID 12777385]; RPS13 (CORUM) [PMID 12777385]; RPS14 (CORUM) [PMID 12777385]; RPS15 (CORUM) [PMID 12777385]; RPS15A (CORUM) [PMID 12777385]; RPS16 (CORUM) [PMID 12777385]; RPS17 (CORUM) [PMID 12777385]; RPS18 (CORUM) [PMID 12777385]; RPS2 (CORUM) [PMID 12777385]; RPS23 (CORUM) [PMID 12777385]; RPS24 (CORUM) [PMID 12777385]; RPS29 (CORUM) [PMID 12777385]; RPS3A (CORUM) [PMID 12777385]; RPS6 (CORUM) [PMID 12777385]; RPS7 (CORUM) [PMID 12777385]; RPS8 (CORUM) [PMID 12777385]; RPS9 (CORUM) [PMID 12777385]; RSL1D1 (CORUM) [PMID 12777385]; SCYL2 (CORUM) [PMID 12777385]; SLC25A5 (CORUM) [PMID 12777385]; SNU13 (CORUM) [PMID 12777385]; SRP14 (CORUM) [PMID 12777385].
TUBB1 is in a complex with SRPK1 (CORUM) [PMID 12777385]; TCOF1 (CORUM) [PMID 12777385]; TOP1 (CORUM) [PMID 12777385]; TUBA1A (CORUM) [PMID 12777385, 14583623]; TUFM (CORUM) [PMID 12777385]; U2AF1 (CORUM) [PMID 12777385]; U2AF2 (CORUM) [PMID 12777385]; YBX1 (CORUM) [PMID 12777385].